Organism: Schizosaccharomyces pombe
Source: PomBase single-locus phenotype annotations

Genes whose perturbation gives this phenotype (1):
- SPOM_SPAC24B11.05: ifn1-D80A (amino_acid_mutation, Not assayed or wild type, Enzyme assay data) PMID:41744897; ifn1-D11A (amino_acid_mutation, Not assayed or wild type, Enzyme assay data) PMID:41744897

Phenotype: abolished GMP 5'-nucleotidase activity
A molecular function phenotype in which the observed rate of GMP 5'-nucleotidase activity is abolished.
Identifier: FYPO:0008350
Parent terms: is a abnormal 5'-nucleotidase activity
